Organism: Rattus norvegicus
Source: Rat Genome Database disease ontology annotations
Evidence codes: ISO sequence orthology

Genes annotated directly (1):
- Efemp1 (EGF-like fibulin extracellular matrix protein 1): ISO from ClinVar PMID:28492532

Disease: Femoral Hernia
A groin hernia occurring inferior to the inguinal ligament and medial to the FEMORAL VEIN and FEMORAL ARTERY. The femoral hernia sac has a small neck but may enlarge considerably when it enters the subcutaneous tissue of the thigh. It is caused by defects in the ABDOMINAL WALL.
Identifier: DOID:9004455
Synonyms: Femoral Hernias
Parent terms: is a Abdominal Hernia
